Organism: Homo sapiens
Source: Harmonizome dataset NURSA Protein Complexes
Set type: protein complex
Association: protein-protein complex associations by identification of protein in complex recovered using IP-MS
Measurement: protein complex by immuno-precipitation followed by mass spectrometry

Genes (92):
- HSPA1L (heat shock protein family A (Hsp70) member 1 like)
- ACTG1 (actin gamma 1)
- SMARCA4 (SWI/SNF related BAF chromatin remodeling complex subunit ATPase 4)
- DYNC1H1 (dynein cytoplasmic 1 heavy chain 1)
- GATAD2A (GATA zinc finger domain containing 2A)
- SEPTIN2 (septin 2)
- PHF10 (PHD finger protein 10)
- RACGAP1 (Rac GTPase activating protein 1)
- RPL23AP5 (ribosomal protein L23a pseudogene 5)
- DPF2 (double PHD fingers 2)
- HNRNPM (heterogeneous nuclear ribonucleoprotein M)
- TUBB4B (tubulin beta 4B class IVb)
- TUBB (tubulin beta class I)
- SEPTIN9 (septin 9)
- TCOF1 (treacle ribosome biogenesis factor 1)
- SMARCC1 (SWI/SNF related BAF chromatin remodeling complex subunit C1)
- ARID2 (AT-rich interaction domain 2)
- SMARCC2 (SWI/SNF related BAF chromatin remodeling complex subunit C2)
- RPS18 (ribosomal protein S18)
- HNRNPA1 (heterogeneous nuclear ribonucleoprotein A1)
- BRD7 (bromodomain containing 7)
- RPS3A (ribosomal protein S3A)
- LMNA (lamin A/C)
- RPL7A (ribosomal protein L7a)
- EBNA1BP2 (EBNA1 binding protein 2)
- SMARCD3 (SWI/SNF related BAF chromatin remodeling complex subunit D3)
- H2AZ2 (H2A.Z variant histone 2)
- HSPA8 (heat shock protein family A (Hsp70) member 8)
- MAGEB10 (MAGE family member B10)
- BICRA (BRD4 interacting chromatin remodeling complex associated protein)
- HSPA5 (heat shock protein family A (Hsp70) member 5)
- LARP4 (La ribonucleoprotein 4)
- CHD4 (chromodomain helicase DNA binding protein 4)
- TFPT (TCF3 fusion partner)
- HSPD1 (heat shock protein family D (Hsp60) member 1)
- HSPA9 (heat shock protein family A (Hsp70) member 9)
- FLNA (filamin A)
- SMARCB1 (SWI/SNF related BAF chromatin remodeling complex subunit B1)
- BCL7C (BAF chromatin remodeling complex subunit BCL7C)
- H1-2 (H1.2 linker histone, cluster member)
- XRCC6 (X-ray repair cross complementing 6)
- HNRNPA3 (heterogeneous nuclear ribonucleoprotein A3)
- RPS14 (ribosomal protein S14)
- ARID1A (AT-rich interaction domain 1A)
- RUVBL2 (RuvB like AAA ATPase 2)
- TUBB3 (tubulin beta 3 class III)
- RFC4 (replication factor C subunit 4)
- VIM (vimentin)
- TAF10 (TATA-box binding protein associated factor 10)
- SMARCD1 (SWI/SNF related BAF chromatin remodeling complex subunit D1)
- PCBP3 (poly(rC) binding protein 3)
- HCFC1 (host cell factor C1)
- HSPA1B (heat shock protein family A (Hsp70) member 1B)
- RFC3 (replication factor C subunit 3)
- SS18 (SS18 subunit of BAF chromatin remodeling complex)
- ALYREF (Aly/REF export factor)
- SMARCE1 (SWI/SNF related BAF chromatin remodeling complex subunit E1)
- RFC5 (replication factor C subunit 5)
- RUVBL1 (RuvB like AAA ATPase 1)
- ACTA2 (actin alpha 2, smooth muscle)
- BCL7A (BAF chromatin remodeling complex subunit BCL7A)
- EP400 (E1A binding protein p400)
- GATAD2B (GATA zinc finger domain containing 2B)
- RPL29 (ribosomal protein L29)
- TUBA1C (tubulin alpha 1c)
- ARID1B (AT-rich interaction domain 1B)
- TMPO (thymopoietin)
- EEF1A1 (eukaryotic translation elongation factor 1 alpha 1)
- DDX5 (DEAD-box helicase 5)
- PBRM1 (polybromo 1)
- EEF1D (eukaryotic translation elongation factor 1 delta)
- HNRNPR (heterogeneous nuclear ribonucleoprotein R)
- NUMA1 (nuclear mitotic apparatus protein 1)
- CCDC6 (coiled-coil domain containing 6)
- RAVER1 (ribonucleoprotein, PTB binding 1)
- HNRNPU (heterogeneous nuclear ribonucleoprotein U)
- HNRNPAB (heterogeneous nuclear ribonucleoprotein A/B)
- ACTL6A (actin like 6A)
- TOP2A (DNA topoisomerase II alpha)
- AHNAK (AHNAK nucleoprotein)
- FAM89A (family with sequence similarity 89 member A)
- BCL7B (BAF chromatin remodeling complex subunit BCL7B)
- DYNC1I2 (dynein cytoplasmic 1 intermediate chain 2)
- NOLC1 (nucleolar and coiled-body phosphoprotein 1)
- SPTBN1 (spectrin beta, non-erythrocytic 1)
- PCBP1 (poly(rC) binding protein 1)
- H2BC21 (H2B clustered histone 21)
- RPS3 (ribosomal protein S3)
- SMARCD2 (SWI/SNF related BAF chromatin remodeling complex subunit D2)
- EXOSC6 (exosome component 6)
- PRRC2C (proline rich coiled-coil 2C)
- KPNA2 (karyopherin subunit alpha 2)

Set: BL2447 (SMARCA4)
